Organism: Homo sapiens
Source: Probes & Drugs

Targets (5):
- BAZ2A (bromodomain adjacent to zinc finger domain 2A): biochemical pActivity 5.82
- BAZ2B (bromodomain adjacent to zinc finger domain 2B): biochemical pActivity 5.16
- BRD2 (bromodomain containing 2): biochemical pActivity 5.7
- BRD3 (bromodomain containing 3): biochemical pActivity 5.6
- BRD4 (bromodomain containing 4): biochemical pActivity 5.7

Compound: PD145206
